calcium ion transmembrane transporter activity
Homo sapiens, Harmonizome dataset GO Molecular Function Annotations 2023

Catalysis of the transfer of calcium (Ca) ions from one side of a membrane to the other. (Gene Ontology, GO_0015085)

Link: http://amigo.geneontology.org/amigo/term/GO:0015085
Set type: molecular function
Association: gene-molecular function associations from curated gene annotations
Measurement: association by literature curation

Genes (69):
- ITPR2 (inositol 1,4,5-trisphosphate receptor type 2)
- TRPC3 (transient receptor potential cation channel subfamily C member 3)
- ANXA2P2 (annexin A2 pseudogene 2)
- SLC24A1 (solute carrier family 24 member 1)
- ANXA6 (annexin A6)
- ATP2B2 (ATPase plasma membrane Ca2+ transporting 2)
- TRPM7 (transient receptor potential cation channel subfamily M member 7)
- TRPC4AP (transient receptor potential cation channel subfamily C member 4 associated protein)
- TRPM8 (transient receptor potential cation channel subfamily M member 8)
- ATP2C2 (ATPase secretory pathway Ca2+ transporting 2)
- MCU (mitochondrial calcium uniporter)
- SLC24A5 (solute carrier family 24 member 5)
- SEC61A1 (SEC61 translocon subunit alpha 1)
- TRPV4 (transient receptor potential cation channel subfamily V member 4)
- TRPM6 (transient receptor potential cation channel subfamily M member 6)
- GRIN1 (glutamate ionotropic receptor NMDA type subunit 1)
- TRPM2 (transient receptor potential cation channel subfamily M member 2)
- ATP2C1 (ATPase secretory pathway Ca2+ transporting 1)
- SLC24A2 (solute carrier family 24 member 2)
- TRPV6 (transient receptor potential cation channel subfamily V member 6)
- CLU (clusterin)
- ATP2A2 (ATPase sarcoplasmic/endoplasmic reticulum Ca2+ transporting 2)
- UCP3 (uncoupling protein 3)
- RYR2 (ryanodine receptor 2)
- SLC8A2 (solute carrier family 8 member A2)
- CACNA1D (calcium voltage-gated channel subunit alpha1 D)
- MCOLN1 (mucolipin TRP cation channel 1)
- CHRNA7 (cholinergic receptor nicotinic alpha 7 subunit)
- CUL5 (cullin 5)
- TPCN2 (two pore segment channel 2)
- MCOLN3 (mucolipin TRP cation channel 3)
- ATP2A1 (ATPase sarcoplasmic/endoplasmic reticulum Ca2+ transporting 1)
- SLC8B1 (solute carrier family 8 member B1)
- ATP2B3 (ATPase plasma membrane Ca2+ transporting 3)
- TRPV1 (transient receptor potential cation channel subfamily V member 1)
- ATP2B4 (ATPase plasma membrane Ca2+ transporting 4)
- TMEM165 (transmembrane protein 165)
- PKD1L3 (polycystin 1 like 3, transient receptor potential channel interacting)
- ATP2A3 (ATPase sarcoplasmic/endoplasmic reticulum Ca2+ transporting 3)
- TRPA1 (transient receptor potential cation channel subfamily A member 1)
- ANXA2 (annexin A2)
- PANX1 (pannexin 1)
- ORAI1 (ORAI calcium release-activated calcium modulator 1)
- RYR1 (ryanodine receptor 1)
- TMCO1 (transmembrane and coiled-coil domains 1)
- PKD1L2 (polycystin 1 like 2 (gene/pseudogene))
- TRPC1 (transient receptor potential cation channel subfamily C member 1)
- TRPV3 (transient receptor potential cation channel subfamily V member 3)
- TRPM3 (transient receptor potential cation channel subfamily M member 3)
- ATP2B1 (ATPase plasma membrane Ca2+ transporting 1)
- TRPC4 (transient receptor potential cation channel subfamily C member 4)
- GRIN3B (glutamate ionotropic receptor NMDA type subunit 3B)
- PSEN1 (presenilin 1)
- SLC24A4 (solute carrier family 24 member 4)
- PKDREJ (polycystin family receptor for egg jelly)
- TRPV5 (transient receptor potential cation channel subfamily V member 5)
- TRPC6 (transient receptor potential cation channel subfamily C member 6)
- SLC24A3 (solute carrier family 24 member 3)
- PKD2L1 (polycystin 2 like 1, transient receptor potential cation channel)
- ITPR1 (inositol 1,4,5-trisphosphate receptor type 1)
- PKD1L1 (polycystin 1 like 1, transient receptor potential channel interacting)
- PKD1 (polycystin 1, transient receptor potential channel interacting)
- CACNB2 (calcium voltage-gated channel auxiliary subunit beta 2)
- TRPC5 (transient receptor potential cation channel subfamily C member 5)
- TRPV2 (transient receptor potential cation channel subfamily V member 2)
- TRPM1 (transient receptor potential cation channel subfamily M member 1)
- PKD2 (polycystin 2, transient receptor potential cation channel)
- MCOLN2 (mucolipin TRP cation channel 2)
- PKD2L2 (polycystin 2 like 2, transient receptor potential cation channel)
